# PD091494

Organism: Homo sapiens
Source: Probes & Drugs

Targets (4):
- CHRNA3 (cholinergic receptor nicotinic alpha 3 subunit): cellular pActivity 5.01
- CHRNA4 (cholinergic receptor nicotinic alpha 4 subunit): cellular pActivity 6.42
- CHRNB2 (cholinergic receptor nicotinic beta 2 subunit): cellular pActivity 7.2
- CHRNB4 (cholinergic receptor nicotinic beta 4 subunit): cellular pActivity 5.01
